Organism: Schizosaccharomyces pombe
Source: PomBase single-locus phenotype annotations

Genes whose perturbation gives this phenotype (1):
- rpn12 (proteasome regulatory particle lid subunit RPN12): mts3-1 (unknown, Not assayed or wild type, Western blot assay) PMID:20133687

Phenotype: increased protein level during G0
A cell phenotype in which the amount of protein measured in a cell when the cell is in G0 phase is higher than normal. Total protein or a specific RNA may be affected.
Identifier: FYPO:0003866
Synonyms: increased protein level during cell quiescence; increased protein level during quiescence
Parent terms: is a increased protein level; is a increased level of substance in cell during G0
Child terms with annotated genes: increased level of ubiquitinated protein in cell during G0 (1); increased level of hydrogen peroxide-induced proteins during G0 (1); increased level of cadmium-induced proteins during G0 (1)
